UBE2NL (Homo sapiens): relations recorded in curated interaction databases

UBE2NL interacts with AGRN (BioGRID) [PMID 29872149]; CAV1 (IntAct/BioGRID) [PMID 31980649]; CCNF (BioGRID) [PMID 33729478]; DUX4 (IntAct/BioGRID) [PMID 26816005]; HDLBP (BioGRID) [PMID 36244648]; HEXIM1 (BioGRID) [PMID 29845934]; ITGA4 (BioGRID) [PMID 22623428]; MEPCE (BioGRID) [PMID 17643375]; PHGDH (BioGRID) [PMID 26344197]; PLEKHA4 (BioGRID) [PMID 31091453]; RAF1 (BioGRID) [PMID 36244648]; TRIM67 (BioGRID) [PMID 36215168]; VCAM1 (IntAct) [PMID 22623428].